# Autosomal recessive chorioretinopathy-microcephaly syndrome

Organism: Homo sapiens
Source: Orphanet rare diseases and associated genes

A rare neuro-opthalmological disease characterized by severe microcephaly of prenatal onset (with diminutive anterior fontanelle and sutural ridging), growth retardation, global developmental delay and intellectual disability (ranging from mild to profound), dysmorphic features (sloping forehead, micro/retrognathia, prominent ears) and visual impairments (including microphthalmia to anophtalmia, generalized retinopathy or multiple punched-out retinal lesions, retinal folds with retinal detachment, optic nerve hypoplasia, strabismus, nystagmus). Brain MRI may show reduced cortical size, cerebral hemispheres, corpus callosum, pachygyria, symplified gyral folding or normal pattern. Other associated features include epilepsy and neurological deficits.

Associated genes (3):
- PLK4 (polo like kinase 4): disease-causing germline mutation(s), PMID:27650967
- TUBGCP6 (tubulin gamma complex component 6): disease-causing germline mutation(s), PMID:22279524
- TUBGCP4 (tubulin gamma complex component 4): disease-causing germline mutation(s), PMID:25817018

Identifier: ORPHA:2518
Parent terms: is a Multiple congenital anomalies/dysmorphic syndrome-intellectual disability; is a Genetic multiple congenital anomalies/dysmorphic syndrome-intellectual disability; is a Rare disorder with progressive predominantly chorioretinal disorder as a major feature
